Organism: Dictyostelium discoideum
Source: Gene Ontology annotations
Aspect: molecular function
Evidence codes: IBA biological aspect of ancestor; IEA electronic annotation

Genes annotated directly (1):
- rdeA (Hpt domain-containing protein): enables, IEA; IBA

GO term: protein histidine kinase binding
Binding to a protein histidine kinase.
Identifier: GO:0043424
Synonyms: histidine kinase binding; histidine-protein kinase binding; protein-histidine kinase binding
Parent terms: is a protein kinase binding
